# GOBP_PROTEOGLYCAN_METABOLIC_PROCESS

Organism: Homo sapiens
Source: MSigDB 2026.2.Hs, GO biological process

proteoglycan metabolic process

Members (106):
CHST5, EXTL3, GPC1, PXYLP1, CHST14, CHPF, HS3ST5, FAM20B, NDST4, HGSNAT, CHST15, NDST1, GAL3ST4, B4GAT1, HPSE, IDS, B3GALT6, B3GAT2, CHST2, TM9SF2, HS3ST6, CNMD, ADAMTS7, XYLT1, GLB1,
NAGLU, CHST7, GALNS, CHST10, XYLT2, B3GNT7, HS2ST1, HS6ST1, SLC10A7, ST3GAL3, SLC35B2, HEXA, CHST13, ST3GAL1, FOXL1, TCF7L2, CHST1, BTK, GNS, ADAMTS12, CSGALNACT2, IDUA, BMPR2, HS3ST2, HYAL4,
SULF2, CHSY3, B3GAT1, CHSY1, IGF1, NDST2, B3GAT3, UGDH, PPARD, SULF1, GLCE, HEXB, CHPF2, ST3GAL6, BMPR1B, B4GALT7, B3GNT2, CHST6, ST3GAL4, EXT1, CHST9, GUSB, ANGPT1, ADAMTS4, CHST12,
B4GALT4, CHST11, SGSH, HS3ST3B1, HYAL1, CANT1, HPSE2, DSE, ST3GAL2, HS3ST4, HS3ST3A1, CHST8, EXTL2, SLC2A10, B3GNT4, GAL3ST3, UST, HS6ST3, EXTL1, ARSB, B3GNT3, EXT2, CHST3, DSEL, CTNNB1,
ADAMTS20, HS3ST1, CSGALNACT1, NDST3, SLC35D2, HS6ST2

Exact source: GO:0006029
